Organism: Homo sapiens
Source: Gene Ontology annotations
Aspect: biological process
Evidence codes: IDA direct assay

Genes annotated directly (1):
- MAD2L2 (mitotic arrest deficient 2 like 2): involved in, IDA PMID:17296730

GO term: DNA damage response, signal transduction resulting in transcription
A cascade of processes initiated in response to the detection of DNA damage, and resulting in the induction of transcription.
Identifier: GO:0042772
Parent terms: is a signal transduction in response to DNA damage
